Organism: Canis lupus familiaris
Source: Gene Ontology annotations
Aspect: molecular function
Evidence codes: IBA biological aspect of ancestor; IEA electronic annotation

Genes annotated directly (1):
- GLDC (glycine decarboxylase): enables, IEA; IBA

GO term: glycine dehydrogenase (decarboxylating) activity
Catalysis of the reaction: N(6)-[(R)-lipoyl]-L-lysyl-[glycine-cleavage complex H protein] + glycine + H+ = N(6)-[(R)-S(8)-aminomethyldihydrolipoyl]-L-lysyl-[glycine-cleavage complex H protein] + CO2.
Identifier: GO:0004375
Parent terms: is a oxidoreductase activity, acting on the CH-NH2 group of donors, disulfide as acceptor
